GO term: mitotic actomyosin contractile ring assembly actin filament organization
Species: Schizosaccharomyces pombe
Database: Gene Ontology annotations
Description: Any actin filament organization that is involved in mitotic actomyosin contractile ring assembly.
Identifier: GO:1903479
Synonyms: actin filament organisation involved in contractile ring assembly involved in mitotic cytokinesis; actin filament organisation involved in mitotic actomyosin contractile ring assembly; actin filament organization involved in mitotic actomyosin contractile ring assembly
Parent terms: is a mitotic cell cycle process; is a actomyosin contractile ring assembly actin filament organization; part of mitotic actomyosin contractile ring assembly
Aspect: biological process
Evidence codes: IBA biological aspect of ancestor

Genes annotated directly (1):
- rng2 (IQ motif containing GTPase activating protein): involved in, IBA
